Organism: Homo sapiens
Source: miEAA, miRTarBase mature

microRNAs (3):
hsa-miR-744-5p, hsa-miR-132-3p, hsa-miR-92a-3p

microRNA set: NDUFB10
